Mycolicibacterium austroafricanum: curated Gene Ontology annotations
Source: UniProt-GOA
Evidence codes: EXP inferred from experiment

cytoplasm (cellular component, GO:0005737)
- mpdB (2-methyl-1,2-propanediol dehydrogenase): located in, EXP PMID:16622053
- mpdC (Hydroxyisobutyraldehyde dehydrogenase): located in, EXP PMID:16622053
